# positive regulation of neutrophil migration

Organism: Canis lupus familiaris
Source: Gene Ontology annotations
Aspect: biological process
Evidence codes: IEA electronic annotation

Any process that activates or increases the frequency, rate or extent of neutrophil migration.

Genes annotated directly (1):
- FUT4 (fucosyltransferase 4): involved in, IEA

Further genes annotated to more specific terms (16):
- A0A8I3S9C7
- C3AR1 (complement C3a receptor 1)
- C5AR1 (complement C5a receptor 1)
- CAMK1D (calcium/calmodulin dependent protein kinase ID)
- CCL19 (C-C motif chemokine ligand 19)
- CCL21 (C-C motif chemokine ligand 21)
- CCR7 (C-C motif chemokine receptor 7)
- CD99 (CD99 molecule)
- DAPK2 (death associated protein kinase 2)
- IL23A (interleukin 23 subunit alpha)
- LOC119868795 (CD99 antigen-like)
- MCU (mitochondrial calcium uniporter)
- MOSPD2 (motile sperm domain containing 2)
- RAC2 (Rac family small GTPase 2)
- THBS4 (thrombospondin 4)
- XG (Xg glycoprotein)

Identifier: GO:1902624
Synonyms: up regulation of neutrophil migration; up-regulation of neutrophil migration; upregulation of neutrophil migration
Parent terms: is a positive regulation of leukocyte migration; is a regulation of neutrophil migration
Regulates: positively regulates neutrophil migration
Child terms with annotated genes: positive regulation of neutrophil chemotaxis (12); positive regulation of neutrophil extravasation (4)
